Disease: laryngeal disease
Species: Mus musculus
Database: Alliance of Genome Resources disease annotations
Description: Pathological processes involving any part of the LARYNX which coordinates many functions such as voice production, breathing, swallowing, and coughing.
Identifier: DOID:786
Synonyms: laryngeal diseases; larynx disease; larynx diseases
Parent terms: is a Otorhinolaryngologic Diseases; is a upper respiratory tract disease
Child terms with annotated genes: amyotrophic lateral sclerosis type 21 (1); Vocal Cord Paralysis (2); Laryngeal Neoplasms (42); Voice Disorders (3)
Evidence codes: IEA electronic annotation

Associated genes (14):
- Dsg3 (desmoglein 3): implicated via orthology, IEA based on DSG3 (Hsa)
- Egfr (epidermal growth factor receptor): marker via orthology, IEA based on EGFR (Hsa)
- Ercc1 (excision repair cross-complementing rodent repair deficiency, complementation group 1): implicated via orthology, IEA based on ERCC1 (Hsa)
- Gstp1 (glutathione S-transferase, pi 1): marker via orthology, IEA based on GSTP1 (Hsa)
- Gstp2 (glutathione S-transferase, pi 2): marker via orthology, IEA based on GSTP1 (Hsa)
- Gstp3 (glutathione S-transferase pi 3): marker via orthology, IEA based on GSTP1 (Hsa)
- Mir10a (microRNA 10a): marker via orthology, IEA based on MIR10A (Hsa)
- Mir34c (microRNA 34c): marker via orthology, IEA based on MIR34C (Hsa)
- Mmp9 (matrix metallopeptidase 9): marker via orthology, IEA based on MMP9 (Hsa)
- Nat1 (N-acetyl transferase 1): implicated via orthology, IEA based on NAT1 (Hsa)
- Nat2 (N-acetyltransferase 2 (arylamine N-acetyltransferase)): implicated via orthology, IEA based on NAT1 (Hsa)
- Nat3 (N-acetyltransferase 3): implicated via orthology, IEA based on NAT1 (Hsa)
- Ptgs2 (prostaglandin-endoperoxide synthase 2): marker via orthology, IEA based on PTGS2 (Hsa)
- Spp1 (secreted phosphoprotein 1): implicated via orthology, IEA based on SPP1 (Hsa)

Further genes annotated to more specific terms (44):
Socs1, Cdc73, Gstm6, Gstm5, Mmp2, Wrap53, Matr3, Cttn, Slc29a3, Gpx1, Ercc6, Tubb4a, Erbb4, Mir136, Gstm3, Ubr5, Slc5a7, Gdap1, Ada, Rela, Cat, Xdh, Nod2, Cdkn1a, Kmt2c,
Ackr3, Xrcc1, Erbb2, Plcg1, Ptger2, Gstm1, Foxl2, Traf6, Map2k4, Gstm2, Cxcl12, Mir31, Msh2, Mlh1, Erbb3, Ercc5, Vegfa, Ecm1, Cxcr4
